Organism: Homo sapiens
Source: DisGeNET, all sources
Class: Disease or Syndrome

Score below 0.1, mostly text-mined (21):
- LTBP2 (latent transforming growth factor beta binding protein 2)
- MMP2 (matrix metallopeptidase 2)
- MMP9 (matrix metallopeptidase 9)
- ZEB1 (zinc finger E-box binding homeobox 1)
- TNF (tumor necrosis factor)
- ADRB2 (adrenoceptor beta 2)
- BCS1L (BCS1 ubiquinol-cytochrome c reductase complex chaperone)
- FBN1 (fibrillin 1)
- FOXC1 (forkhead box C1)
- IL6 (interleukin 6)
- CXCL8 (C-X-C motif chemokine ligand 8)
- LOXL1 (lysyl oxidase like 1)
- PAX6 (paired box 6)
- PITX2 (paired like homeodomain 2)
- CCL2 (C-C motif chemokine ligand 2)
- TGFB1 (transforming growth factor beta 1)
- TGFB2 (transforming growth factor beta 2)
- TTR (transthyretin)
- VSX1 (visual system homeobox 1)
- OVOL2 (ovo like zinc finger 2)
- ZNF469 (zinc finger protein 469)

Disease: Secondary glaucoma
UMLS: C0149893
